Organism: Caenorhabditis elegans
Source: WormEnrichr library GO Biological Process GeneRIF Predicted zscore
Set type: genes predicted for the term from their co-expression with genes already linked to it

Genes (200):
lron-11, tbc-13, C34F6.10, rga-9, dnbp-1, syd-2, gck-4, phkb-1, magi-1, ced-1, sma-1, jac-1, gogo-1, set-19, ced-11, ttyh-1, sax-3, trpp-9, toca-1, nhr-119, par-1, igcm-3, mtm-3, lst-6, nsy-1,
piki-1, unc-70, Y43F8C.3, zfp-1, atg-2, lrk-1, sup-26, cdh-3, Y64G10A.7, daf-3, rbc-1, dip-2, mml-1, dep-1, F39C12.1, madd-2, hif-1, egl-10, B0353.1, vps-50, fln-2, unc-73, lam-2, rho-1, W03G11.4,
wnk-1, chd-3, dpy-27, let-19, jmjd-3.1, etr-1, adm-2, gei-8, M02E1.1, C05A9.2, set-16, F28C1.3, dex-1, tol-1, F10G8.8, rig-1, grdn-1, unc-44, tag-278, F52G3.1, W06H8.6, fmil-1, tub-2, gei-4, ztf-6,
scd-1, unc-40, efn-4, ebax-1, plx-1, pqn-87, C06B8.7, sdc-3, egl-27, unc-33, epi-1, cpt-1, K09F5.6, lin-17, aat-3, ajm-1, pkn-1, pqn-80, sor-1, sup-37, myrf-2, daf-2, kpc-1, egl-30, afd-1,
frm-5.1, F54C8.6, cam-1, ddr-1, dpy-22, zag-1, lin-59, frm-7, Y39G10AR.11, zoo-1, src-1, cdh-1, mig-15, ptp-3, F46H5.4, miz-1, sma-9, grk-1, ptp-1, ptrn-1, nurf-1, toe-4, pha-4, apa-2, dlg-1,
egl-44, hda-4, dgn-1, ephx-1, egl-19, dys-1, nlr-1, daf-1, baz-2, mig-10, F26F12.3, cnt-2, gap-2, vab-10, ddr-2, R04E5.8, mdt-15, sea-2, vab-1, lrp-2, spc-1, unc-34, C24A8.6, shn-1, hmr-1,
chd-7, ten-1, mig-38, bam-2, F07C6.4, pqn-41, let-526, mnk-1, syg-1, wdfy-3, crb-1, ncam-1, syg-2, lgl-1, gpb-1, ldb-1, slo-1, din-1, rpm-1, unc-84, tln-1, unc-16, daf-4, cst-2, unc-53,
K10C3.4, pis-1, coh-1, mbk-2, daf-8, lrch-1, Y50D7A.8, rpi-2, plx-2, vhp-1, Y75B8A.6, olrn-1, ssl-1, dpy-21, alg-1, mtm-5, nhr-25, zfh-2, rsf-1, unc-83, unc-51, frl-1, hlb-1, F40B5.2, cbp-1

Gene list: activation of MAPK activity (GO:0000187)
